# spleen

Organism: Danio rerio
Source: FishEnrichr library Phenotype GeneRIF Predicted zscore
Set type: genes predicted for the term from their co-expression with genes already linked to it

Genes (51):
- atp6v0ca (ATPase H+ transporting V0 subunit ca)
- cbfb (core-binding factor subunit beta)
- cdh2 (cadherin 2, type 1, N-cadherin (neuronal))
- cdk10 (cyclin dependent kinase 10)
- csnk1da (casein kinase 1, delta a)
- cxcl11.1 (C-X-C motif chemokine ligand 11, tandem duplicate 1)
- dlx2a (distal-less homeobox 2a)
- dtx4a (deltex 4, E3 ubiquitin ligase a)
- dusp6 (dual specificity phosphatase 6)
- entpd1 (ectonucleoside triphosphate diphosphohydrolase 1)
- foxo1a (forkhead box O1 a)
- foxo4 (forkhead box O4)
- fzd2 (frizzled class receptor 2)
- grna (granulin a)
- havcr1 (hepatitis A virus cellular receptor 1)
- ifi30a (IFI30 lysosomal thiol reductase a)
- il6r (interleukin 6 receptor)
- irf8 (interferon regulatory factor 8)
- itgb1a (integrin subunit beta 1a)
- itpr3 (inositol 1,4,5-trisphosphate receptor, type 3)
- jam3b (junctional adhesion molecule 3b)
- lgals2a (galectin 2a)
- lmo2 (LIM domain only 2 (rhombotin-like 1))
- lrrk2 (leucine-rich repeat kinase 2)
- lyn (LYN proto-oncogene, Src family tyrosine kinase)
- mafba (MAF bZIP transcription factor Ba)
- mcamb (melanoma cell adhesion molecule b)
- mfng (MFNG O-fucosylpeptide 3-beta-N-acetylglucosaminyltransferase)
- mpeg1.1 (macrophage expressed 1, tandem duplicate 1)
- naca (nascent polypeptide associated complex subunit alpha)
- npc1 (Niemann-Pick disease, type C1)
- pax5 (paired box 5)
- pmaip1 (phorbol-12-myristate-13-acetate-induced protein 1)
- ponzr1 (plac8 onzin related protein 1)
- ptena (phosphatase and tensin homolog A)
- rgs2 (regulator of G protein signaling 2)
- rpl22l1 (ribosomal protein L22-like 1)
- rpl3 (ribosomal protein L3)
- rpl5a (ribosomal protein L5a)
- runx3 (RUNX family transcription factor 3)
- slc3a2a (solute carrier family 3 member 2a)
- slc7a7 (solute carrier family 7 member 7)
- spi1b (Spi-1 proto-oncogene b)
- stat5a (signal transducer and activator of transcription 5a)
- tcf7 (transcription factor 7)
- tgfb1b (transforming growth factor, beta 1b)
- tnfrsf1a (tumor necrosis factor receptor superfamily, member 1a)
- zap70 (zeta chain of T cell receptor associated protein kinase 70)
- zbtb4 (zinc finger and BTB domain containing 4)
- zeb1b (zinc finger E-box binding homeobox 1b)
- zeb2a (zinc finger E-box binding homeobox 2a)
